Organism: Homo sapiens
Source: DSigDB
Evidence: Therapeutic Target Database

Inhibitor (4):
BCHE, CES1, IDO1, PTPN1

Compound: 1,2-NAPHTHOQUINONE
